Organism: Homo sapiens
Source: ChEA3 tissue library, retina
Content: genes co-expressed with the factor in samples of this tissue

Co-expressed genes (300):
DHH, RP11-370B6.1, SMCO2, ATP5MC1P5, SSU72P1, CTD-2318O12.1, MKRN6P, COL13A1, SH2D1B, STX2, RP11-973N13.2, HSPE1P6, DLX1, RPL7AP61, AC004837.3, AF146191.1, RARRES2P4, RP11-366L18.1, RP11-1348G14.7, PHLDA1, XKR3, GATA3, EBLN1, IGKV1OR-2, RNF7P1,
PCNPP3, TGIF2LX, RP11-22B23.2, NUP210P3, AKR1B1P7, LA16C-13E4.3, CAMK1G, RP11-551L14.7, AC138645.1, BP-2168N6.3, AC002056.3, CST2, SRSF9, DEFB124, RP1-290F12.3, NPPA, STX1A, LCE4A, RP11-458F8.1, PRELID3BP6, RP11-1079J22.1, RP11-373E16.1, OR51B2, KRT18P54, DLX2,
HMGB3P20, TMEM233, NKX3-2, C1orf185, RAB31, ATOH7, RP11-485B17.9, PTP4A1P5, RP11-468N14.7, TSGA10IP, RP11-362M19.1, PCNPP1, RP11-874G11.1, SCD, GAPDHP45, AP000721.4, ARL4C, DCANP1, RP11-66N11.6, AC023347.2, FAR2, FAM107B, CDC42EP3, MAT1A, AGTR1,
RNF10P1, CNTN2, MGAT5B, GALNT7, RP11-603J24.9, PHB1P15, ISM1, LCE3A, BHMT, RP11-455J15.1, SMIM3, RP11-411G2.1, NRM, BRD7P6, KPRP, AGPS-DT, RP11-844P9.2, RP11-147B8.2, CH17-232I21.1, RP11-598D12.5, RP11-72J9.1, KRTAP5-4, USP9YP20, VN1R25P, FGF19,
SH2B3, AC098826.5, KRTAP27-1, XKRYP4, XKRYP5, OR5M8, SAA3P, DYNLL1P5, TRGV5, RP11-478C1.8, LL22NC03-123E1.5, IGHV4-28, Z83313.1, RP11-114H23.3, RP11-31K23.1, AL050303.11, SHISA2, RP11-545J16.1, RP11-419M24.1, ACTG1P13, PRELID3BP5, H3P41, LCE2A, WI2-2373I1.1, SLIT1,
RP11-447L10.1, RBMY2AP, RP11-19P22.7, RP11-75L1.2, DEFB103A, MTMR9LP, HMGB3P24, YAP1P1, TMSB10, SLC25A3, RP11-47G4.1, DUX4L10, DUX4L11, DUX4L14, DUX4L15, RGMB, ALX1, DEFB103B, AL022237.3, DENR, SLCO1B3, HEY1, OR52N2, RP11-373N24.2, RP11-223J6.1,
TRAV18, CCNT2P1, LCE3D, RP11-12D5.2, IMMP1LP2, LL0XNC01-240C2.1, AP3M1, RP11-475I24.7, GPAM, SPANXD, IFNA1, PTGES3, OR51B4, IGLV7-46, RP11-703I16.3, C1QL1P1, SMIM10L1, IGKV1OR-3, ACAT2, LSM6, RP11-321E2.9, NR2F1, RP11-321E2.7, GRAMD4P2, ZYG11AP1,
OR4A43P, ZMIZ1, SPANXN3, SFRP1, CIMAP1D, FOXM1, TENM3, IL1B, SPANXN4, KCNH1, KRTAP1-1, TOX2, MME, FBXL7, TTC29, DNAAF3, POLR3GP1, PCDHB8, GS1-309P15.3, RGS20, NAP1L1, RP13-685P2.8, SLCO1B7, SLC18A2, IPPKP1,
YWHAZ, RP11-471J7.1, THUMPD1P1, RP11-690C23.5, HCRT, COX7BP1, NHLH1, VPS26A, STARD4, S1PR3, GZMA, TMEM265, GLI1, SNRPFP4, STSP1, RP11-123C5.5, RP11-359H18.2, LCP1, TSPAN14, RP11-638O6.1, ASIC1, RP13-650G11.1, CH507-42P11.2, RP11-599J14.2, SARNP,
OR51B5, AC127383.1, SLCO1B1, RHNO1, RP11-822E23.3, NRP1, KRTAP13-4, BNIP3P34, ETV1, TMEM158, CT476828.11, CT476828.22, SHOX2, ERLEC1P1, GTF3C6, TULP3, CDC37P1, MAMSTR, RP11-551L14.8, AC109638.1, RP11-302B13.1, H2AZ1, STRAP, C19orf73, RP11-812E19.14,
ELAVL4, FAM171A1, RP11-361F19.1, CCNJL, RP4-614C10.5, OR52V1P, CPA3, SLC20A1, RP11-100G15.7, RP11-321E8.8, UBE2WP1, HOXD12, AC226150.3, FAM167B, RP11-197O8.1, LL0XNC01-116E7.1, RP11-1109M24.13, CFAP45, IFITM4P, HCG9P5, RNF126P1, SPANXA1, SPANXA2, CBFB, POU4F2,
RP11-259G18.2, RASSF9, KDM2B, KCTD10, PLEKHG4B, RP11-864G5.1, PTGES3P5, KIAA1549L, ULK4P3, TRBV13, IGLJ3, TOPORSLP, RP11-195C7.3, DBN1, THBS3, BGLAP, PYDC1, PSMC3IP, TRIM46, ZNF355P, CDK2, DDX39BP2, SERINC2, RP11-498D10.8, PCDH8P1

Transcription factor: ATOH1 (atonal bHLH transcription factor 1)
